Organism: Homo sapiens
Source: Orphanet rare diseases and associated genes

Associated genes (1):
- SPG24: disease-causing germline mutation(s)

Disease: Autosomal recessive spastic paraplegia type 24
A very rare, pure form of spastic paraplegia characterized by an onset in infancy of lower limb spasticity associated with gait disturbances, scissor gait, tiptoe walking, clonus and increased deep tendon reflexes. Mild upper limb involvement may occasionally also be associated.
Identifier: ORPHA:101004
Parent terms: is a Autosomal recessive pure spastic paraplegia
